ribosome-associated ubiquitin-dependent protein catabolic process (GO:1990116)
Homo sapiens, miEAA, GO Annotations indirect mature

microRNAs (75):
- hsa-let-7a-5p
- hsa-let-7b-5p
- hsa-let-7f-5p
- hsa-miR-101-3p
- hsa-miR-106a-5p
- hsa-miR-106b-5p
- hsa-miR-1226-3p
- hsa-miR-124-3p
- hsa-miR-1468-3p
- hsa-miR-149-5p
- hsa-miR-1537-5p
- hsa-miR-155-5p
- hsa-miR-16-5p
- hsa-miR-17-5p
- hsa-miR-1972
- hsa-miR-19b-3p
- hsa-miR-20a-5p
- hsa-miR-25-3p
- hsa-miR-26a-5p
- hsa-miR-3064-5p
- hsa-miR-30a-5p
- hsa-miR-3119
- hsa-miR-32-5p
- hsa-miR-320a-3p
- hsa-miR-331-3p
- hsa-miR-335-5p
- hsa-miR-34a-5p
- hsa-miR-3606-3p
- hsa-miR-363-3p
- hsa-miR-367-3p
- hsa-miR-3942-5p
- hsa-miR-425-5p
- hsa-miR-4252
- hsa-miR-454-3p
- hsa-miR-4650-5p
- hsa-miR-4662a-5p
- hsa-miR-4699-5p
- hsa-miR-4703-5p
- hsa-miR-4709-3p
- hsa-miR-4717-5p
- hsa-miR-4718
- hsa-miR-4728-3p
- hsa-miR-4772-5p
- hsa-miR-4794
- hsa-miR-484
- hsa-miR-4999-5p
- hsa-miR-513a-3p
- hsa-miR-513c-3p
- hsa-miR-518a-5p
- hsa-miR-527
- hsa-miR-548aj-5p
- hsa-miR-548av-3p
- hsa-miR-548aw
- hsa-miR-548f-5p
- hsa-miR-548g-3p
- hsa-miR-548g-5p
- hsa-miR-548x-5p
- hsa-miR-5681b
- hsa-miR-577
- hsa-miR-6504-5p
- hsa-miR-664a-5p
- hsa-miR-6768-3p
- hsa-miR-6790-3p
- hsa-miR-6808-3p
- hsa-miR-6821-3p
- hsa-miR-6821-5p
- hsa-miR-6853-5p
- hsa-miR-744-5p
- hsa-miR-769-3p
- hsa-miR-7973
- hsa-miR-877-3p
- hsa-miR-92a-3p
- hsa-miR-92b-3p
- hsa-miR-95-5p
- hsa-miR-98-5p
